Organism: Danio rerio
Source: Gene Ontology annotations
Aspect: molecular function
Evidence codes: IEA electronic annotation

Genes annotated directly (2):
- hpgd: enables, IEA
- zgc:56585 (zgc:56585): enables, IEA

GO term: 15-hydroxyprostaglandin dehydrogenase (NAD+) activity
Catalysis of the reaction: (5Z,13E)-(15S)-11-alpha,15-dihydroxy-9-oxoprost-13-enoate + NAD+ = (5Z,13E)-11-alpha-hydroxy-9,15-dioxoprost-13-enoate + NADH + H+.
Identifier: GO:0016404
Parent terms: is a oxidoreductase activity, acting on the CH-OH group of donors, NAD or NADP as acceptor
